Gene list: retinol
Species: Homo sapiens
Database: Harmonizome dataset GeneRIF Biological Term Annotations
Description: A retinoid consisting of 3,7-dimethylnona-2,4,6,8-tetraen-1-ol substituted at position 9 by a 2,6,6-trimethylcyclohex-1-en-1-yl group (geometry of the four exocyclic double bonds is not specified). (Chemical Entities of Biological Interest Ontology, CHEBI_50211)
Set type: biological term
Association: gene-biological term associations from literature-supported statements describing functions of genes
Measurement: association by literature curation

Genes (39):
- RPE65 (retinoid isomerohydrolase RPE65)
- PPARG (peroxisome proliferator activated receptor gamma)
- ADH1C (alcohol dehydrogenase 1C (class I), gamma polypeptide)
- XDH (xanthine dehydrogenase)
- SLC27A1 (solute carrier family 27 member 1)
- RDH14 (retinol dehydrogenase 14)
- DHRS3 (dehydrogenase/reductase 3)
- NDUFC2 (NADH:ubiquinone oxidoreductase subunit C2)
- LRAT (lecithin retinol acyltransferase)
- RAF1 (Raf-1 proto-oncogene, serine/threonine kinase)
- THADA (THADA armadillo repeat containing)
- PLAAT3 (phospholipase A and acyltransferase 3)
- MEF2A (myocyte enhancer factor 2A)
- ALB (albumin)
- STRA6 (signaling receptor and transporter of retinol STRA6)
- TTR (transthyretin)
- RBP1 (retinol binding protein 1)
- APOM (apolipoprotein M)
- ADIPOQ (adiponectin, C1Q and collagen domain containing)
- DHRS9 (dehydrogenase/reductase 9)
- PLAAT2 (phospholipase A and acyltransferase 2)
- RBP4 (retinol binding protein 4)
- CRP (C-reactive protein)
- ADH4 (alcohol dehydrogenase 4 (class II), pi polypeptide)
- CYP26B1 (cytochrome P450 family 26 subfamily B member 1)
- CRABP2 (cellular retinoic acid binding protein 2)
- PNPLA4 (patatin like domain 4, phospholipase and triacylglycerol lipase)
- CDKN1A (cyclin dependent kinase inhibitor 1A)
- ALDH1A1 (aldehyde dehydrogenase 1 family member A1)
- DHRS4 (dehydrogenase/reductase 4)
- APOA5 (apolipoprotein A5)
- CDKN1B (cyclin dependent kinase inhibitor 1B)
- RUNX1 (RUNX family transcription factor 1)
- APOD (apolipoprotein D)
- SDR16C5 (short chain dehydrogenase/reductase family 16C member 5)
- RDH16 (retinol dehydrogenase 16)
- PLIN2 (perilipin 2)
- RBP7 (retinol binding protein 7)
- RDH10 (retinol dehydrogenase 10)
